GO term: CAT tailing
Species: Canis lupus familiaris
Database: Gene Ontology annotations
Description: The C-terminal elongation of 60S-anchored stalled nascent polypeptide chains with untemplated alanine and threonine tails (CAT tails). CAT tails participate in the recognition of stalled nascent chains by the ribosome quality control system.
Identifier: GO:0140708
Parent terms: is a cytoplasmic translational elongation; part of rescue of stalled cytosolic ribosome; part of ribosome-associated ubiquitin-dependent protein catabolic process
Aspect: biological process
Evidence codes: IEA electronic annotation

Genes annotated directly (1):
- NEMF (nuclear export mediator factor): involved in, IEA
